Organism: Caenorhabditis elegans
Source: Alliance of Genome Resources disease annotations
Evidence codes: IEA electronic annotation

Associated genes (1):
- lin-45 (Raf homolog serine/threonine-protein kinase): implicated via orthology, IEA based on BRAF (Hsa)

Disease: cardiofaciocutaneous syndrome 1
A cardiofaciocutaneous syndrome that has material basis in heterozygous mutation in the BRAF gene on chromosome 7q34.
Identifier: DOID:0111460
Synonyms: CFC1
Parent terms: is a autosomal dominant disease; is a cardiofaciocutaneous syndrome
